RAP2B (Homo sapiens): relations recorded in curated interaction databases

RAP2B interacts with ABCE1 (BioGRID) [PMID 25659154]; ANLN (BioGRID) [PMID 31586073]; CAMK2B (IntAct/BioGRID) [PMID 25416956, 32296183]; CCT6A (BioGRID) [PMID 26344197]; CDC34 (BioGRID) [PMID 29564676]; CDC42 (BioGRID) [PMID 31871319]; CFTR (IntAct) [PMID 36012204]; CHMP4B (BioGRID) [PMID 31586073]; DPF2 (BioGRID) [PMID 28533407]; ESR1 (IntAct/BioGRID) [PMID 31527615]; ESR2 (BioGRID) [PMID 29509190]; FN1 (IntAct/BioGRID) [PMID 19738201]; HSPA1A (BioGRID) [PMID 32687490]; HSPA1B (BioGRID) [PMID 32687490]; HSPA7 (BioGRID) [PMID 32687490]; ITGA4 (BioGRID) [PMID 22623428]; KIF14 (BioGRID) [PMID 31586073]; KRTCAP2 (BioGRID) [PMID 33961781]; LGALS9 (BioGRID) [PMID 31995728]; MAX (BIND) [PMID 12808131]; MME (IntAct/BioGRID) [PMID 17342744]; MYC (BIND) [PMID 12808131]; NPC1 (BioGRID) [PMID 33144569]; NUPR1 (BioGRID) [PMID 32780723]; PDE6D (BioGRID/HPRD) [PMID 11786539].
RAP2B interacts with RAB40B (BioGRID) [PMID 35293963]; RALGDS (BioGRID/HPRD) [PMID 10085114, 11786539]; RAP1GDS1 (IntAct/BioGRID) [PMID 32296183]; RAP2A (BioGRID) [PMID 33961781]; RAPGEF1 (BioGRID) [PMID 9266971]; RAPGEF2 (BioGRID/HPRD) [PMID 10934204]; RAPGEF5 (HPRD) [PMID 10934204]; RASSF5 (IntAct/BioGRID) [PMID 25416956]; RHOA (BioGRID) [PMID 31871319]; RIN1 (IntAct/BioGRID) [PMID 27173435]; RUNDC3A (IntAct/BioGRID/HPRD) [PMID 16189514, 25416956, 32296183]; SPCS3 (BioGRID) [PMID 33961781]; SPRTN (BioGRID) [PMID 33567341]; TOP3B (BioGRID) [PMID 35748872]; VCAM1 (IntAct/BioGRID) [PMID 19738201, 22623428]; ZBTB18 (IntAct) [PMID 35800763].